ZNF281 (zinc finger protein 281)
Homo sapiens, ChEA3 tissue library, pancreas

Content: genes co-expressed with the factor in samples of this tissue

Co-expressed genes (300):
RAB34, MOSPD1, CCNJL, CCNJ, NUDT11, SLC10A4, SELENOV, TRIM59, PTPN14, NXPH2, ZNF286A, LDHB, PLS3, MFGE8, RP1-27O5.3, ZNF670, GGH, KLHL5, STK26, NETO2, CBS, ZNF443, PANK1, ATP11C, LIN28B,
CASP3, B3GLCT, ZNF823, CTSV, DBN1, ZWILCH, PLEKHA8, PARD6G, FSCN1, WEE1, ZNF565, CBL, P3H2, HDAC2, TGIF1, BASP1, ZNF625-ZNF20, ZNF644, RAD54B, TCF12, KCNQ5, MERTK, TOB2P1, CDC7, NXN,
QKI, HYCC1, CRIPTOP7, TAF1B, SLC35F2, TMEM237, TRIM6, RBM24, CENPI, UBTD2, MYOT, TET1, UBE2G1, RCN2, PAQR3, CAVIN4, SPDL1, CACHD1, LRRC40, ALX1, MELK, STMN1, C4orf46, DCPH1, GALNT7,
NTN3, COL11A1, HTR1B, CBX2, KPNA2, HESX1, IGF2BP1, TUBB3, WWC2, WASF1, E2F3, CBX1, DNA2, B4GALNT4, ADNP2, MSH2, AASDHPPT, WDR77, ABCB7, TMEM41B, SLC35G1, NAP1L4, AC010970.2, UBASH3B, PCOLCE2,
NLN, CSTF2, CBLN2, EPHA7, SLC16A1, MID1, EPB41L2, ZNF833P, TNNT1, PPAT, ZNF878, CD83, GRHPR, BUB1B, GPX8, YTHDF2, C18orf54, AMMECR1, CDK2, RP13-395E19.4, JPT1, NME4, ASCC1, FBXO5, CHEK1,
PON2, HMGA2, SGO2, ESX1, CENPH, DNMT3B, DDIAS, TPGS2, PHF6, AC090945.1, RYK, ENAH, BUD13, HELLS, KRAS, FLRT3, G2E3, TIAM2, RP11-126O22.10, ELAVL1, CIP2A, SLC25A43, SPAG5, BIRC5, ARL6IP1,
RSPRY1, RARS1, CALU, KDM5B, RAP2C, PYCR1, AL138479.3, KIF23, CCP110, KLHL4, AKT2, HNRNPLL, LYPLA1, CRIM1, TPX2, SLC67A2, FOXO1B, ATP8B3, STOX1, AMMECR1L, HMX3, E2F5, LIN9, SMYD2, NUP107,
CENPVL1, RP11-141O19.1, TMPO, KIF25, UNG, XX-CR54.1, SUGCT, ERCC6L, TGIF2, NHSL1, MSANTD3-TMEFF1, DCP2, DNAJC9, NEDD1, RP11-347H15.3, IDE, SERPINH1, RGS20, DEPDC1, RARS2, ANGPTL6, HAPLN3, ARHGAP19, CCT6A, COL4A6,
PRTG, AKAP12, S1PR3, KNL1, PRAME, MGME1, ARSI, EXTL2, GEMIN8P4, SUPT5H, TBX1, COL26A1, HSF2BP, DNAJA1, EGFLAM, RBBP4, TEX15, SUV39H2, CBX3, OR1F1, OIP5, GATA5, RDX, ITPRIPL1, MAMSTR,
ACTG1, NCBP2, RPAP3, FBLN1, BCORL1, WDCP, ELOVL2, BLM, STAC, CTC-359D24.3, KPNB1, GJC1, CYRIB, RP11-501C14.7, VIM, CEND1, SRP68P3, CABYR, PACC1, HOXC10, NXT2, TMEM200B, FLVCR2, F2RL1, SLC4A7,
CPB2, CCNE1, SLC25A18, BUB1, RP11-261B23.2, ADH5, DBF4, SGO1, PAF1, RP1-85D24.3, RP11-278C7.1, RNF34, KLHL18, PGAM1, ZNF724, RPL9P29, RP4-730K3.3, SLC35B4, RP1-302G2.5, ZNF215, KCNH7, RUMY2, MED29, GLDC, LRFN1,
ZNF887P, ZNF195, PABIR2, USP28, ALG8, MLF1, CDC25A, TIMM50, HSD17B6, CTBP2, RP11-126O22.1, CCN1, PLEKHG2, SFXN1, PRR35, DDX43, AC013461.1, GTF2E1, HMGB3, TRIM24, PLK4, TUBA5P, GINS1, ZNHIT6, HMX2
